Organism: Homo sapiens
Source: Harmonizome dataset JASPAR Predicted Human Transcription Factor Targets 2025
Set type: transcription factor
Association: target gene-transcription factor associations predicted using known transcription factor binding site motifs
Measurement: association by computational motif search

Genes (2500):
AKAP17A, H4C15, H3C7, CST8, MSR1, OPN1MW3, PRR23D2, OR8H2, SLC38A1, ZRANB1, DLC1, GYPE, ITGA10, PP2D1, TAAR8, TUSC3, CD163, CD200R1, GPR21, YY2, HTR3E, OR4K17, EVI5, OR4C6, OR9K2,
SLC5A12, SLC13A1, BUB1B-PAK6, POSTN, FCRLB, MMP12, OR8H3, CREB5, ABCA10, OR6C6, PCDHGA9, PCDHB14, OMD, OR8G1, CLRN3, PFDN4, TMEM212, API5, ZFAND2B, OR2L5, GMNC, OR8U1, MEF2C, TSPAN19, LRRIQ1,
FABP9, DUSP28, PSMA7, KLB, PTPRQ, LURAP1L, OR5T3, FABP2, OR52N4, PRPSAP2, OR5D16, TRIM49D2, OR2G6, CTR9, CFI, TMPRSS11B, SNX2, IBSP, ARTN, CCDC172, ZNF620, RGS18, ZNF619, ASMT, LRRC37A3,
UBE2E3, NLRP4, SPMIP7, DOT1L, COPS2, PDK4, ETFRF1, SLC25A46, UBA3, OR4K14, ZNF117, ERV3-1, IGSF5, TRIP4, PCLAF, MRPL48, KIF2B, RBM33-DT, DDI2, RGS1, IFNE, TAX1BP1, KIAA0408, PDE8B, ADH7,
EIF4EBP2, RNASE9, DNM3, OR7C2, CLDN12, OR4L1, ASB4, OR5L2, ASB14, SMARCAD1, SLCO1B3, SPTA1, OR4K2, CYLC2, EPYC, WFDC11, PCDHA6, GPRC6A, OR2M3, IQCJ, PLN, AFF1, HEPACAM2, GNAO1, CRB1,
OR6C3, FASLG, OR8J3, DCAF8L2, OR4S2, ZC3HAV1, GPHRA, PRR27, CSN1S1, DEFB112, OR2L2, HEPH, IL5, PTHLH, OR5D18, TMEM209, RNLS, TMED7-TICAM2, AICDA, VWA2, KLRC2, OR5AL1, SUCNR1, DYDC2, PCYOX1,
MARCHF2, FUT5, TM4SF20, H2BC4, TRIM48, TMEM17, OR4Q3, SPATA7, PCDHA3, ODAM, AKR1C1, OR2A25, KLRF1, TENT2, AGFG2, GPR141, FGF12, DNAI7, FAABTP, ASB11, ENTHD1, TRAFD1, OR52A1, CYP7A1, OR4N2,
RFPL4AL1, RFPL4A, PMF1-BGLAP, NIPSNAP3A, LIPI, GOLGA8N, SPRYD4, ETNK1, OR10K1, NDEL1, CPA5, FNDC7, HECA, TRIM64, KLHL41, OR10AG1, OR2L13, TAS2R10, CUBN, TSPAN6, PITRM1, SPATA9, LRRC69, LRRC70, TMPRSS11F,
ICE1, SCYL2, MIPEP, GSTA5, SULT1E1, GFRA1, CAPN7, COL14A1, IGSF6, OR2L3, GLRX2, FUNDC2, ADAM20, XPOT, DSCAM, PMEL, IMMP1L, PM20D2, FYCO1, RRH, GLMN, SLCO1B1, OR4K5, COBLL1, SOSTDC1,
PSKH2, S1PR1, IL9, TFEC, PGC, PLCL2, WDR41, SCN3A, TMEM156, PM20D1, CRYGS, HTR3B, OR5M3, STRIT1, OR13G1, TECTB, OR5K3, CMC2, OR10G8, OR4Q2, SPDYE8, GALNTL6, LHX8, COL28A1, CDC42SE2,
CXCL8, RXFP2, PCDHB12, MLPH, MALRD1, FIBIN, RAP1B, DTNA, NECTIN3, NOX3, DCBLD1, CSNK2A2IP, SLC18A1, CCDC7, KRTAP21-2, OR2T12, OR13A1, PIK3C2G, OR10G4, DEFB105A, DYNC2H1, CEPT1, TMPRSS11A, SNX24, ABCA9,
CYLC1, DMAC1, SUPT20HL1, PXDNL, SCHIP1, ZNF784, SPATA6L, MYRFL, OR1L4, PCDHGA10, CTSV, ROS1, PCDHA11, ZNF417, OR5AS1, DTD1, RBM14-RBM4, TRAK2, SHOC2, DGKB, ARHGEF18, EPC1, DACT1, GYPB, MOCS2,
PRDM9, TMEM39B, GNAT3, OR6F1, PRAMEF26, NYAP2, TLR1, TLR6, MRPS30, EBAG9, CCNB1IP1, OR5P3, CTLA4, SNCAIP, RIC8B, HSFY1, ZBTB33, CWC27, OR4C11, SCML4, TARP, IDS, BPNT1, OR5T2, SLC15A5,
ZMPSTE24, ELMOD1, HYAL4, CPNE2, TRAPPC3L, WDR76, MFAP1, RRAGB, ABCB1, CCDC152, GMNN, GABRA1, KRT24, DTHD1, OR10K2, ANKUB1, ZBBX, OCLN, CATSPERB, UBN2, SRI, CHGA, OR1Q1, DDX60L, ZNF681,
GNL3, DLX1, IL15, TRPM8, GPA33, GRIA1, DUXB, GJA8, SLC9A4, NPVF, FMO4, DEFB130A, FAM240A, SSU72L6, LRRN3, GJE1, MSRB3, CR2, CNTNAP2, CD200R1L, CRYAB, VPS72, L3MBTL1, PRKG2, ALG13,
CEACAM21, ARHGEF26, CXXC4, MYH15, ZNF585A, TRPC1, PCDHA10, ZNF536, ACY1, PCDHGA7, HESX1, DEFB114, OR5I1, CENPF, GYS2, OR8I2, EYS, CCNG1, LEKR1, MYPN, SPRY1, CTAGE8, LRRC19, UGT3A1, AGR3,
HTR4, ANGPTL3, OR5AR1, OR10A3, KRTAP22-2, CSGALNACT2, RSPH4A, SELENOI, DEFB119, NME9, IL36RN, VLDLR, NAPG, PSMC2, COL5A2, TOX4, STX19, DLGAP5, EHHADH, AGXT, EVI2B, EMB, TSLIG3B, COPS3, MAB21L2,
GABRG1, OR8K1, SUCO, CENPW, DPYD, CORT, CABLES1, OR11H7, ALG10B, OPN3, ZNF444, FAM240B, OR4M2B, OR2M2, ABCB5, RNF125, PCDHGB7, CLCA4, BCAS4, CLEC2D, DSPP, OR4P4, OR10A7, TNKS, CFHR3,
PCDHB15, NUBP2, OOSP1, OSTN, IGSF23, SMIM30, ELP4, KLHL15, PTPN22, POLR3B, CYSLTR1, DAPK1, APOH, PLGLB1, SLITRK6, TUBD1, ANKRD30B, LCOR, OR1A2, PPP1R9B, KLRK1, TMPRSS11E, ITFG1, LACTB2, ANO5,
RADX, H2AC11, OR5T1, MANBAL, A1CF, SLC26A3, SLC35F4, XIRP2, EBLN2, OR2T10, OR8H1, OR51F1, CD83, ADAM28, SPINT4, FAM110A, PPARG, OR4N5, OR8D1, CCR2, OR6C68, MGAT4C, OR56B2, ZNF596, OR10Z1,
CEP290, PTPRC, SOCS4, SPRR2E, YAP1, RTL8C, SLCO1B3-SLCO1B7, SCPPPQ1, OR52J3, FKTN, ASB15, SBDS, MANEA, DIRAS3, OR6C65, NXPE1, ANXA10, ZNF728, ATXN7L3B, OR4C45, DEFB126, SLC16A7, OR2A14, IQCF1, CPA4,
CCR8, CPAMD8, CEP128, BMX, CARD8, KCTD4, B3GNT5, GLRA2, CTNNB1, CSTL1, FPR1, B3GLCT, OPRPN, CPHXL, TRIM51, DPH2, NACA, GAR1, TRIM24, SULT1C4, CSTF3, NLRP11, PRAMEF6, SPINK13, OR1L8,
GPR52, SACK1B, SERTAD4, UTP20, LRIT3, ARHGEF33, VN1R5, PCNX4, SAMSN1, OTP, PLCL1, PROSER2, OR56B4, ABCA6, TCEAL4, NUDT15, SPINK6, FFAR2, ZNF280A, VN1R1, ZNF595, TEKT3, PCDHGA5, OR5D14, KRTAP19-8,
ACBD7, ELMOD2, TSHR, CASP8, CARD18, AGTR2, LIX1, AP1AR, EIF2S3B, ZPBP, GPC6, EFCAB5, SPIRE2, MORC1, FAM47B, PAFAH1B1, MSANTD3-TMEFF1, SPNS1, PNKD, OR5K4, BBS12, AMY2B, GLIPR1L1, VDAC3, YJU2B,
ARL14EP, CLVS2, PCDHA9, AASDHPPT, EPB41L1, OR6C74, OR6C76, ZNG1B, OR4F15, BRIP1, DNAJC12, OR5J2, MARS2, ANTXR2, PSKH1, CLDN34, OR4C16, NTMT2, PNLIP, TTC12, SNX31, TARS2, NSUN7, ZNF486, SENP8,
SCG2, ZNF90, RNF212B, SPTAN1, IGIP, CDRT4, MROH9, RASGRP3, SLC22A9, SLC23A1, OAS1, COG3, COPS5, MSANTD3, CACNG8, OR4F17, RIPOR1, C6orf89, OR6Y1, ZMAT4, FAM47E-STBD1, TMEM225B, HLA-DQB2, ZNF519, SALL4,
RASSF6, OR8S1, TBL1X, MTR, NKAPD1, INVS, MAGOHB, TVP23C-CDRT4, ITGAV, STARD3NL, OR14J1, NDNF, MPV17L, TRIM22, FRMPD4, VANGL2, GOLGA1, PEX7, CLEC17A, TRPA1, GOLGA8T, GOLGA8H, GOLGA8J, MS4A1, OR5L1,
NDUFA8, NBPF19, CDKL4, FKBP14, ACSS3, HLA-DMB, TRIM6-TRIM34, DEFB107B, CERKL, HDAC1, OR1B1, BPIFC, MACC1, CDC73, ERMP1, HMSD, DMAP1, SNRPN, OR5H6, IDO2, GZMH, OPN5, AP5M1, TMEM126A, MYH1,
MYH4, EIF4H, BRD3OS, SUGCT, FAM204A, DCD, NFATC4, PCDHGA3, ERMN, DEFB110, AGBL5, GRWD1, HTN3, STRADB, RNASEL, NUDCD1, ZNF664, TMEM176B, COL4A6, COL4A5, TAS2R9, KRTAP2-2, PSMB1, HFE, DCN,
PAGE5, EED, PFKM, RBMXL2, OR9Q2, ZNF670, ZFP69, ZNF292, SAYSD1, THEMIS, RNF133, CMTR1, TM4SF4, UGT1A5, FCGR1A, BCAP29, OR2J1, BAZ1A, MRPL58, TRIM51G, SRD5A3, LGALS9C, INSL5, PAG1, ANKRD44,
SLC16A9, CD1E, DYRK1A, LRRTM3, RB1CC1, IL38, SLC2A2, KCTD6, NUDT19, CYTIP, ZCCHC8, OR6N1, TDRKH, CHURC1-FNTB, RTTN, FCER1A, MGA, RRM2, SMR3A, KRT222, SPATA31E1, THADA, PALMD, MPZL3, ACSM4,
FLG2, BCAS2, IL34, EI24, CD101, SMTN, OTOL1, SGCG, FAM216A, MRO, MAGED2, SERF1A, SERF1B, GIMAP2, HECTD2, ADAD1, ASPN, FOLR2, OR4K1, BLK, GLYAT, TPBG, CD163L1, FGL1, TRIM13,
TRPS1, KLRC1, CCDC116, FIGN, ATP12A, SIN3A, CXCL11, DMXL1, CASP10, NPIPB11, PBRM1, OR2D3, POU2F1, TOR1AIP1, VSIG2, MRNIP, ASDURF, DEFB130B, SPATA13, ILDR2, TDRD15, ATP6V0A1, ZNF677, MAEL, SLITRK1,
THEM4, IFNG, CTIF, FBN2, GTPBP1, ARHGAP11B, PDE7B, SLC35G1, FAM24A, CFHR4, CLEC3B, BEST3, MS4A3, PAPOLG, HRNR, H4C7, SORBS3, SLC25A38, ZIM3, PDHX, PRKDC, OXSM, ZNF789, CCDC54, TYRO3,
SEC11C, UFM1, ZNF212, FUT9, ZNF737, SLC38A11, PCDHGA12, CNDP2, TDO2, OR2B11, THSD1, SGK3, PBOV1, HNRNPA1L2, FETUB, OR6M1, OSBPL9, OR5K2, PDCD2L, ENAM, RBBP6, COL4A2, IL12RB2, CCDC81, OR6C2,
SLAMF7, SLC11A2, CTNNBL1, TNPO1, CFC1, GCG, PROC, VDAC2, ANO3, PKD2L2, TMLHE, MYH8, A4GNT, YPEL2, C3AR1, HAO1, PHF24, FLACC1, WASH8P, GSTA1, GSTA2, PAMR1, MC2R, LDHD, GRAMD2B,
SIDT1, DMRTB1, CTSS, RPTN, SMIM19, RIPPLY2, DCTN6, VWA8, MAT2B, TCEANC, ALAS2, APPL1, PUS3, AGPAT4, CEP41, RNASE3, RNASE2, SNTG1, TMC1, CRY2, ARSF, DRAM2, PCDHB3, TIPARP, MEP1A,
SLC22A10, OR4N4, PRRG4, OR4F6, PRKCH, ZCCHC13, UTS2, OR52E1, SLC48A1, USP43, TMPRSS3, OR2T8, GORAB, SLF1, OR4N4C, IGBP1, KRTAP19-4, ATP6V0A4, BPIFA1, KCNJ13, RERGL, MAVS, SETD1B, KRTAP4-4, SLC22A7,
ITIH2, TAS2R13, TRPC6, OR10C1, DDIAS, OR5M1, STS, SEC23B, IL31RA, MRPL9, DEPTOR, KIFAP3, TCP11X2, OR8B12, NBPF4, CHRFAM7A, SZT2, PPIP5K2, MED8, HIGD1B, ZNF518A, OR2B2, GIN1, TLR8, PCBP2,
MAGEB17, PPP1R36, CXCL13, CFH, FBXO16, CDADC1, HLA-A, HMBS, FANCG, PLEKHF2, TRAPPC8, EPGN, IL13, ATAD1, RNASE12, SLC7A9, PRAMEF11, CTAGE15, ZNF546, ZBTB35, KCNK2, PCED1B, MRPL47, SLC40A1, CLK4,
MGST1, DEFB113, TSACC, PIN4, LIMK1, SCAP, CHD7, MPZ, OR51L1, CA13, HAUS6, FANCD2, XKR9, LMO7, PPP1R10, NCF1, PCDHB4, OR4K15, ADAM32, OR52H1, UPK3B, LDHA, GJA9, FAR1, OR11A1,
TEK, ZNF687, ARL14EPL, HTR3A, IMPG2, ZNF608, GPR32, DPY19L4, HAO2, NBDY, MRE11, GARS1, PHOX2B, ZNF112, PDK2, GOLGA8B, OR2T33, WIF1, KDM2B, PCDHGA1, IL20RB, CMC4, FAM174B, TAF2, KMO,
GEMIN2, KCTD3, TNMD, ZNF93, EYA4, PCDHGA11, SDC2, JCHAIN, CCDC38, TNIP3, GABRA2, MEF2B, DET1, IL17RD, CRISP3, TNFSF15, YOD1, PPARD, RFK, BTN3A2, OR6C70, LDHB, MICAL1, ACOT1, PCDHA4,
CCR6, OR51B2, SP140, UBLCP1, SLC9A9, SEMA3A, OR2L8, RFXANK, CCDC66, TRIM39, GBP2, CEP162, CD2AP, SLC7A13, MTRES1, PLAAT2, BORCS8-MEF2B, AGAP4, RNF128, DDHD2, ANKFN1, NXNL2, LMNB1, CLPSL2, APOL3,
LRRC31, ZFP30, KRTAP4-2, HFM1, FAM110B, CRIPT, RGPD1, OR2J3, TMEM191B, TGIF2LX, PTX3, MAGEB16, PPP3R1, SUCLA2, GRXCR1, SPDYE18, CLDN10, IARS1, PYDC5, VEGFD, VPS13A, IQCJ-SCHIP1, INPP4A, SERPINI2, OR4K13,
UGT2B10, NOX1, TRDMT1, SMC4, MYL1, GLIS3, VPS26A, OR13C5, NME4, ANKEF1, LRRD1, MYH10, BICRAL, GPR149, PLA1A, CUZD1, PCDHGA6, HSD17B3, TFAM, BNIP3L, WFDC13, ZNF766, NMS, RASSF8, ZNF43,
NPM1, USP20, CUL4B, MIER3, GTF2IRD2B, PLAUR, MECP2, CCDC18, TRIM60, RSPH14, GDF5, OTOR, SLC25A31, OR4D1, POC5, KDM1A, SPATA18, EPHA3, FGB, ABHD5, LPL, ZNF614, BAAT, PIBF1, ZNF14,
FAM153A, RUNX2, ST3GAL6, DNAL1, EDARADD, TIA1, FDXACB1, NTS, GASK1B, TEX46, F13B, TUBAL3, CFAP91, OR2K2, MKRN2OS, EXOSC10, CDPF1, NUP155, FUZ, GLT6D1, RPP14, ZNF66, KCNH7, LYZL1, PIAS2,
LPA, TPH2, PBDC1, PPP1R7, TSFM, MOGAT1, PPP2R3B, TMEM71, RPUSD3, SPRR1A, MITD1, OR2W3, VAMP7, FABP4, HADHB, RUNDC3B, SERPINE3, SLC35G6, RPL11, MYH14, MRPL30, RDH8, COL3A1, RBL2, PRRC2A,
ST6GALNAC5, FZR1, HTD2, PALS2, GALNTL5, NEIL1, LRRC17, SLCO1A2, PKIG, ARG2, RAD51B, AS3MT, OR51F2, HLA-E, PLA2G1B, PRDX1, MMRN1, ZC2HC1B, SCIN, BFSP1, CRYGA, PLK4, MYCT1, OR5K1, CTHRC1,
SPINK5, OR5B12, NELL2, KLRC3, SWT1, SACS, AKR1E2, CFTR, DSTN, ZMYM4, ZNF221, DNAAF4, CCDC200, OOSP4B, LRTM3, TPD52L3, C8A, TRMU, SMR3B, S100Z, RNF220, RFC3, OR51Q1, ATP6V0D2, ZNF821,
SLCO1C1, AP3S2, NPL, CPSF4, RPL14, BRSK1, SELENOP, RTL9, PLPPR2, FERRY3, FGG, NXF3, ANK2, OR2B3, OR6N2, CDH19, CT83, ZFHX4, FANCC, CHCHD2, SCO1, TAAR9, UNCX, OR9I1, LPAR4,
OR2AP1, CLPSL1, MFN1, GNG11, PCGF6, METTL2B, IFNAR1, MAPRE2, NKAPL, APOOL, ZNF124, SAMD9L, FOXC2, GRID2, CDC42EP3, SMU1, GLRB, ERCC1, POLR3F, RPL4, LYG2, ACAD10, WFDC10A, IQCB1, LUZP2,
REPIN1, SPINK14, GUCY2D, DUSP12, CASP1, KRT23, UGT1A3, LYRM7, GPR87, NEBL, MTFP1, TUT7, ETFBKMT, CMKLR2, FTCDNL1, FOXN3, LSM6, DBR1, POLN, APBB2, JAK2, GLRX5, PIH1D2, EFCAB3, ZNF708,
FBXO38, PRSS56, SLC24A4, GEMIN8, OR10G3, ZFP37, RAVER2, PLXNA4, OVCH2, CHD1L, HAUS3, CA1, HSD3B2, PCDHB6, CD40LG, HINT3, RBBP5, MTMR9, SYK, SEMA4B, SEPTIN14, RARS1, WDCP, ITPRID1, CADPS2,
TSPAN13, IFI35, ZNF674, BDNF, WASF2, PRPS1L1, GLIPR1L2, TMEM165, SMPD2, OR4A47, ASXL3, HLA-B, SLC38A9, CHIC1, FANCL, PPIG, BROX, C8B, BMPER, RMDN2, DENND1C, ALMS1, MUC15, CDKN3, XRRA1,
GABRR2, PCMT1, FATE1, EHF, ZNF2, GLYATL3, NANS, GULP1, CLEC7A, PRKG1, PMEPA1, PLGLB2, PPFIBP1, FSTL5, NFAT5, MED23, UQCRH, GABRG2, TTC36, OR10G7, PPP1R12B, IL33, SERPINC1, POLM, POLR1B,
DHRS9, NMUR2, CLCN5, MPG, FAM216B, DDX27, GNAS, GIMD1, TPX2, ICOS, SEC24C, ELK4, COX15, FGFR4, BRINP2, OR13D1, TMEM63B, CYLD, CCZ1B, TBR1, CACNA1D, AMTN, SCARB1, PCDHGB3, TTC39C,
DHDH, OR51A7, IL22RA2, CUTC, ATP11C, LCE1F, ENPP3, TMPRSS11D, MBNL1, MS4A6E, NEO1, TAS2R39, CLTC, LIPK, PCDHA5, PTP4A1, S100G, KRTAP6-2, TMEM178A, HIVEP2, NPIPB6, ZNF705A, OR51M1, MCM3AP, ABCC10,
RBL1, SPCS2, CLDN14, AK5, GPX8, SULT1B1, MIX23, PRXL2A, SGF29, MINDY2, GALNT17, CFAP73, SSU72L5, OR5D3, GOLGA8Q, CASQ1, NAT9, CHMP6, FUT2, GFRAL, GFM2, CDCA7, NSA2, APBB1IP, ITM2B,
ZBTB8A, SAP30BP, TSPAN33, CELA2B, IPO5, SLITRK5, SULT1C3, AGPAT5, OR2AE1, NEUROD6, DHRS2, TCEAL2, ZNF879, CPLX4, ADH6, ERC2, OR5V1, RFTN2, ZNF235, OR5F1, UQCRHL, KCNJ2, CRISP2, MS4A4E, PDE6H,
EDA, RALGPS2, ARID2, ING4, FBXW10, RECQL5, PCDHGC4, PYROXD1, TRIM49C, ZSCAN30, RPS8, SELENOK, H3-3A, GARIN4, SPATA31F1, DORIP1, KRTAP2-3, PTPMT1, MACROD2, SYT1, SKA3, IL26, SERPINB8, ERVV-1, KLHL10,
ALDH1B1, COX7A2L, ROCK2, SMIM18, HSD17B2, SSR3, PAGE2, ARL2BP, HOOK3, PRAMEF12, ZMIZ2, OR10R2, CXCR2, OR9A2, RPGRIP1L, PREX2, SUPT20H, NPAT, PCDHGB5, PCDHGB4, NEK4, KRTAP21-3, HTR2A, TM9SF4, KPNA2,
ZKSCAN1, NOP56, USP30, KIAA0825, ARGFX, PSMA4, TMPRSS15, CHP2, XPR1, MEST, SS18L2, ZNF396, JAM3, GALNT3, NEUROD1, MRGPRX3, ACADM, KRTAP13-4, G6PC2, KRTAP4-9, BSPRY, MPP2, LPGAT1, BMP4, TAS2R16,
TRIM42, TRDN, AOX1, DIMT1, PRODH, ZNF554, NDUFA9, SDCBP, OR2W1, MYOM2, FCRL5, SNX1, SNX7, DLAT, TUBB6, GJA10, NME5, ATG10, FDX1, TMEM244, PRODH2, UGT1A4, ZEB2, AIG1, SEZ6,
OR8A1, SLC26A2, ST13, LY86, IPO11, LRGUK, AKAP3, TAS2R7, ANGPT2, GDA, NT5C3A, DNASE2B, STXBP3, KRTAP23-1, RABEPK, ZNF770, OR6K3, OR6K6, RARS2, TMEM41A, ORC3, POP5, CNGA3, MRPS35, MFSD1,
SERPINA7, SHROOM3, OR2T6, BMP10, UFL1, TRPC7, STATH, BORCS7, CIAO2A, PPP4R3C, CCDC196, TMEM272, CENPVL1, H3C13, ZNF892, LRIF1, MGP, PI3, LRRK2, CAPZA2, P2RY12, HMHB1, OAZ3, SCFD1, BTNL2,
CTNNA3, MANSC1, TFAP2D, SCGB2A2, FER, OR10G9, WNT5B, ABRACL, DNAH11, CLCN3, HYDIN, DPPA4, TRIM43, B3GALT5, FMN2, NNT, ATG12, EPC2, WDTC1, CASP4, KITLG, IMMT, DEFB103B, PIGB, CPED1,
RTCA, PCDHB13, PRRG2, ENY2, MYOT, KRTAP15-1, OR10X1, SF3B5, OR9G9, HOXC12, ARID1B, MACROH2A1, GET1, NUDT4B, ALKAL2, GUCA1ANB-GUCA1A, GSDMB, INSL4, AZIN1, RMND1, PHF3, ZC3HC1, CDY1, SMAD5, CAV1,
UGT3A2, SMNDC1, EXOSC2, CCDC28A, DNAJB6, PRCP, TMEM52B, SRPRB, FGF7, RPL38, ZNF718, TCHHL1, OR2J2, CCDC141, MRPL50, DDX42, ADO, RHOF, CDY2A, ACR, PTPRM, APOBEC1, PLCB1, BPHL, SLC35A3,
PELI2, TMPRSS4, FLAD1, COQ8B, OOSP4A, OR9H1, DCPH1, ITGA1, TRIML2, LEUTX, SFRP4, PELO, MARVELD2, RPL37, DGKH, GRPR, PGBD2, PRL, GPR137B, OR2A42, COQ10B, GZMK, CEP164, LDB2, PHB1,
CHMP7, CCDC175, SERPINB3, SPATA19, NYX, CFAP126, RAB27B, LRAT, AEN, CSDC2, HOXA6, GPR65, PLAC1, INPP1, GLB1L3, ARL9, TAAR6, CHRNA9, CRISPLD1, SSB, DNPEP, CCDC179, LMOD3, PCDHGA4, KCTD20,
AAR2, ZNF621, POU1F1, PRAMEF10, NOX4, STAMBPL1, DYNC2LI1, ABT1, KLRB1, TNXB, CORO7-PAM16, MGME1, SMAD1, PNN, CNPY4, DNAJB13, KRTAP5-10, SEMG1, HVCN1, RPA4, PCDHGB2, DTWD2, PLA2G4A, TMEM150B, ZKSCAN3,
TAF6, OR4D10, OR4D11, ECM2, ANKRD36, ALOX15B, EXOSC3, GLTPD2, CHRM5, AKR1A1, DAZAP2, RCC1, C4BPB, GSTO1, LARP1B, OR5AC2, DNAJB1, ANXA1, LANCL1, OR4M1, HOXD11, AMPD2, CD37, ZNF483, ZNF484,
IDNK, OSBPL10, KRTAP4-8, ZNF160, HACD3, NDUFB5, ANKRD49, SLC10A7, CYP4A22, SPAG1, P4HTM, ADCYAP1, ZC4H2, RAD52, STK31, IFT80, MYO16, RASSF3, SLC43A3, OR51T1, MUC20, NPIPA5, SPDYE11, OR52B4, MROH2B,
KNSTRN, LY6G6F, KRTAP4-11, SLC26A11, FAM221A, ARHGEF10, SEPSECS, UFC1, MRPL54, KRT28, NCF2, OR2B6, SCOC, DIS3L, TSG101, THAP5, PPP1R9A, DEFB103A, TMEM144, PIGL, GMEB2, IFT22, SNX21, PYDC2, LCA5,
VIM, ESM1, PIK3CG, KRTAP22-1, DTX4, DTX2, NUP205, ZFP2, RGS21, PNPLA8, NPIPB7, SLC22A8, HADH, MRPS33, F8, VSIG1, MYL10, COMMD4, SPRR2A, DPP6, TNNC2, CXCL10, PLEKHA2, RIPK4, CRYBG1,
SNU13, CYRIA, REXO5, TCIM, PLAAT1, GARIN1A, IHO1, H2AC7, OR52P1, SPDYE12, NPIPB12, NICOL1, TMT1A, MBD3L2B, SSU72L2, SPMAP1, CT47C1, KRABD5, SRBD1, GSDMC, GCNT3, RAB33B, ZNF304, OR2T35, ZNF410,
TMEM252, KRTAP3-1, IFT43, ANKDD1B, PDHA2, RFPL4B, LSM8, CKMT1A, CKMT1B, RPAIN, GNE, AGAP3, ARL13A, MAPKAPK2, FBXO40, KIAA1210, MRPL19, DDX25, CCL15, OR52K1, TRIM58, SNURF, CPA2, SPO11, KLF5,
NOX5, KIF7, CLRN1, VNN1, KLHL5, GPR15, PLXNC1, SLC14A2, RBMXL3, KRTAP19-5, OLR1, PHC1, IL13RA2, DYTN, GBA3, BOLL, ACLY, TRIM23, DNAJC24, DNAJC21, ARHGEF9, PARL, ADGRF4, GLRX, CYP4Z1,
NCAPG, ANKRD1, ST18, SMG8, SH3YL1, OR14A2, LOXL1, OR10T2, MYRIP, KAT2B, OR4E1, TMEM222, SNAI2, KCNU1, GORASP2, LGALS3, MID1IP1, TTC8, MMP26, LBX1, SEC24A, STX7, PFDN2, OR4C15, INIP,
OR1L1, ATF6, ALDH16A1, OR12D2, GIMAP4, UCN3, CACNA1C, DCDC1, DUSP11, IL5RA, IPCEF1, PCDHB8, NDST4, SLMAP, MAGEA8, ACTG2, MAGEB10, LCE1C, NOTO, MBNL2, FSIP2, P2RY1, NSMCE1, MALSU1, MOSPD3,
OR5H1, RAB43, POMC, PTPRU, IFIT5, ACMSD, DSG1, LRP12, TIPE3, CNOT2, CCDC126, PPM1E, GTF2E1, COX8C, GPSM2, MYC, FRMD4A, TMPRSS2, RGMB, JADE3, OTUD3, TNNC1, YIPF4, RALGAPB, MEAK7,
H2AC25, MINDY4B, SERTM2, NHERF4, ARHGAP11A-SCG5, UPK1B, OR1S1, TRIML1, IL18RAP, PLAC8L1, GRID2IP, MMAB, SLC38A3, SREK1, OR4D6, HNRNPA3, CHST12, RRM1, ZC3H12D, ITGB5, SAMD9, PCDHA13, RMDN1, CNGB3, CAPZA1,
OR2F1, RPS23, TRIM50, CLEC4G, MTIF2, ADAMDEC1, CNKSR2, RB1, KLHL7, SERPINB11, EFCAB9, SYNM, ZNF3, ALPK3, TFAP2B, FEZF1, MIA3, SPATS2L, ZNF676, ACSM5, FAM47C, FZD9, LPAR6, PLOD1, ARMCX5,
UBB, VCAM1, OR5AK2, APOL6, EIF3CL, GPRC5C, GNB2, KRTAP9-3, GPR171, DCAF15, NLRP5, MAP4K4, EFR3A, CYP4B1, DZIP3, ST8SIA5, NCK2, BRPF3, UGCG, GAP43, PTCHD4, NRXN1, PLEKHM2, RNF6, MLNR,
PKN1, TDRD3, PLSCR4, HAS2, ROBO2, UNC45A, TRIM74, GPR22, MFAP5, C1GALT1C1, ASB12, XCL2, NOL6, DDR1, LARS2, SPICE1, THRAP3, MCM4, SGPP2, LIX1L, TGIF2LY, PCDHB7, TMTC3, CPNE3, PRMT1,
MTDH, RAB9B, RBM11, ZNF18, ZACN, PSMA6, SRR, ZNF99, COL10A1, LRFN3, GAPVD1, TNFSF13B, AXDND1, UGT2A3, UGT2A2, OR51B6, ARHGAP5, PRKCI, SETDB2, CABYR, SAA4, GPR82, SLC35A1, CLVS1, ATP6V1G2,
SPATA21, LYPLAL1, SLC25A4, USP40, LMNTD1, OR9G4, OR2T5, FKBP6, NFIA, MACROH2A2, SMIM40, H2BC5, PLAAT4, TLCD3B, NOPCHAP1, TRMT9B, TAFA4, POU2AF2, PRRT1B, CIMIP4, PGCKA1, OR52N5, WDR17, CLEC4A, CHCHD5,
STIM1, AARD, WDR3, KRTAP19-3, SLC19A1, ADAMTS19, METTL21C, DCLRE1B, TCAF1, CRLS1, BTK, ENPEP, SEMA6D, PDE6C, BCL2L2-PABPN1, CD2, PLEKHG7, RPL36A, TMEM179, ZNF445, RANGRF, ACYP1, COMMD5, GCNA, LOC101928965,
SLC60A2, NSRP1, PRKAR2A, PHACTR1, ERGIC2, PDE11A, ABI2, PPFIA4, MOB4, PGR, OSGEPL1, ZYG11B, FSHB, TTC14, SERPINA9, HTN1, KDM4D, ADNP2, PRAMEF14, ARL4A, MT2A, COPS7A, ATP2C1, PLSCR2, LRRC41,
POLDIP3, DUSP21, TIGIT, MRPL44, KPNA7, DEFB116, GPAM, BAG2, FZD6, FGF13, OR56B1, RHAG, PTBP2, PARP15, NOL11, KRTAP9-8, KRTAP9-4, GALNT6, SLC25A27, CCDC82, OR56A5, STK35, UTP6, TSHZ1, QRSL1,
ATOH1, C1D, STX8, CWC15, RTN4IP1, TRAF3IP2, TGFBR2, OR1L6, DTX3L, MATR3, MED7, OR10A6, IQCC, CRISP1, PKD1L3, SLC46A1, USP25, ARHGEF7, GRHL2, GUK1, VPS45, IFIT2, FAM43B, ZIC1, CDK7,
LECT2, GTF2E2, UBTFL1, CFAP52, DYNAP, RNF185, TAF15, CYP39A1, TSPAN1, RAB36, SRPK2, SLC2A5, AKNA, STX11, CNNM1, FKBP7, FAM13B, SELE, SQOR, RFLNB, FYB1, TLCD4, ATP23, PRAMEF13, CFAP299,
IFNAR2-IL10RB, SPICP3, NGLY1, ENOX2, PKHD1L1, IFI44, LHFPL3, SERPINB13, RGSL1, PLRG1, HBE1, TBK1, ANXA3, SLC10A5, HEXIM2, KCNJ5, CPNE6, LTBP4, TNFRSF19, OR51B5, WBP11, ZMYM6, HBG2, H1-7, OR14L1,
CT45A8, FCER1G, ITCH, FAM151A, MCCC1, OR8J2, COX5A, TRMT112, CRCP, TP63, RHBDD2, HLA-DQA2, SIRPD, TAS2R20, OR5W2, RPS21, TRIM59, NREP, CLASRP, CDH15, AKNAD1, TPSB2, OTUB1, POLR3G, HOXD4,
RBCK1, TMEM207, TBC1D19, NAALADL2, LYG1, DDB2, CT55, ERICH5, CNTF, PCTP, ALDH1L1, WDR70, AGO3, PHYHD1, LDLRAD4, KCNJ15, LACTB, OR2H1, GRIK5, ATP6V1C1, TAS2R40, NMRK2, DNAH9, MEIOB, PPP6R3,
TRIM64C, SPINT2, AMPD1, AREG, PRDX5, GRM3, SNRNP70, ALDH8A1, FAM9B, RAD50, MPP7, SUMF2, ASS1, CYP27B1, ATG4D, CFLAR, NT5E, TIMMDC1, KIF24, COPG1, CBY1, PPT2, NAA15, CLCC1, PRKAB2,
FAM3C, NME2, KRCC1, UNC13B, CAPNS1, TMEM248, PCDHB9, LIPH, NIPSNAP3B, ZBTB5, ARID3B, IFNA8, IFT140, HABP2, EIF2AK1, PPP1R15A, ATP13A3, PEX5, PTPRA, PPP1R42, RERG, PPIL2, ZNF575, ZNF578, CENPC,
PPP2R1A, WDPCP, OSCP1, CCDC125, SPDYE17, GKN2, ADPRH, ZNF460, ZNF680, SOAT2, UGT2A1, KGD4, PDCD6IP, OR4A5, SPATA31C1, TUBGCP5, SUDS3, HEXD, CRAMP1, H2AL3, CAVIN4, ZNF723, MEIOC, OTULIN-DT, OR5BS1

Gene list: PRRX1
paired related homeobox 1. The DNA-associated protein encoded by this gene is a member of the paired family of homeobox proteins localized to the nucleus. The protein functions as a transcription co-activator, enhancing the DNA-binding activity of serum response factor, a protein required for the induction of genes by growth and differentiation factors. The protein regulates muscle creatine kinase, indicating a role in the establishment of diverse mesodermal muscle types. Alternative splicing yields two isoforms that differ in abundance and expression patterns. [provided by RefSeq, Jul 2008] (NCBI Entrez Gene Database, 5396)
Link: https://ncbi.nlm.nih.gov/gene/5396
